Organism: Homo sapiens
Source: Enrichr library Enrichr Users Contributed Lists 2020
Set type: gene lists contributed by users
Resource: https://maayanlab.cloud/Enrichr

Genes (107):
AASS, ABCC4, ACOX1, ADAMTS9, AHNAK2, ANPEP, ARAP3, ARHGEF40, ARMCX1, ARMCX2, ARMCX4, ATP10B, C1QTNF12, CASKIN2, CD101, CD81, CDC42BPA, CDH16, CHSY3, CITED1, CKB, CLEC18A, CLEC18B, CLEC18C, COX15,
CTNNBIP1, CYB5R5, DACH2, DOCK4, DPY19L4, DUSP6, EGR2, EHD3, ENPP2, EPHA4, ETV1, ETV5, FAH, FAM171A2, FETUB, GALNT12, GCNT4, GFRA1, GJA1, GPC6, GPR155, GREB1, GRIA2, HCAR2, HCAR3,
HOXA9, IGF2BP2, INHBB, KCTD1, KIRREL3, KLRG2, LHFPL2, LINGO1, LNX1, LTBP3, MFSD2A, MYRIP, NEBL, NPTX1, NR3C2, NTSR1, OCIAD2, PALMD, PARP16, PCBD1, PDE4D, PHF6, PIK3C2G, PIWIL4, PLEK2,
PPARA, PRR5, PRSS12, PTPRG, QPCT, RASL11B, RAVER2, RBM11, RDH12, REM1, RNASE9, RNF186, SDC3, SEMA3D, SLC16A10, SLC16A11, SLC37A2, SNTB1, SPOCK1, SPRY1, SRD5A2, ST8SIA6, TBC1D30, TBC1D8, TMEM51,
TRAK2, TTYH2, TUBGCP6, UPK1B, VLDLR, WIPF3, ZMAT4

Set: pre susceptible genes
